# MEHMO syndrome

Organism: Homo sapiens
Source: Orphanet rare diseases and associated genes

A rare X-linked syndromic intellectual disability characterized by mild to profound intellectual disability, microcephaly, growth delay, and hypogenitalism. Obesity, early-onset diabetes and epilepsy are more variably present.

Associated genes (1):
- EIF2S3 (eukaryotic translation initiation factor 2 subunit gamma): disease-causing germline mutation(s), PMID:28055140

Identifier: ORPHA:85282
Parent terms: is a Syndromic obesity; is a Multiple congenital anomalies/dysmorphic syndrome-intellectual disability; is a Mitochondrial disease with peripheral neuropathy; is a Mitochondrial disease with epilepsy; is a Genetic multiple congenital anomalies/dysmorphic syndrome-intellectual disability
